Therapeutic Target Database, literature-reported target

Drugs by highest clinical status
Preclinical: SP-MET-1 (antagonist)

Function: collagen-containing extracellular matrix, extracellular exosome, extracellular region, extracellular space, nucleus, perinuclear region of cytoplasm, calcium ion binding, identical protein binding, RAGE receptor binding, RNA binding
Class: S100 calcium-binding protein
Synonyms: Protein S100-A4; Protein Mts1; Placental calcium-binding protein; Metastasin; MTS1; Calvasculin; CAPL
Gene: S100A4
Target: S100 calcium-binding protein A4 (S100A4)
